# propanoyl-CoA C-acyltransferase activity

Organism: Mus musculus
Source: Gene Ontology annotations
Aspect: molecular function
Evidence codes: EXP inferred from experiment; IEA electronic annotation; ISO sequence orthology

Catalysis of the reaction: choloyl-CoA + propanoyl-CoA = 3alpha,7alpha,12alpha-trihydroxy-24-oxo-5beta-cholestan-26-oyl-CoA + CoA.

Genes annotated directly (1):
- Scp2 (sterol carrier protein 2, liver): enables, EXP PMID:10706581; EXP PMID:9553048; ISO; IEA

Identifier: GO:0033814
Parent terms: is a acyltransferase activity, transferring groups other than amino-acyl groups
